# mesenchyme pectoral fin

Organism: Danio rerio
Source: FishEnrichr library Phenotype GeneRIF Predicted zscore
Set type: genes predicted for the term from their co-expression with genes already linked to it

Genes (80):
ajuba, akt2, amotl2a, and1, arf1, bms1, boc, cav3, cdh2, cdon, cdx4, cemip2, cfl1l, col18a1a, col1a1a, col1a1b, col4a5, col4a6, creb3l2, cxcl12b, dld, dlx3b, dlx5a, dtnba, egfl6,
ephb4b, erbb2, fgf3, fgfr1a, flncb, foxc1a, foxc1b, fras1, frem2a, fzd2, fzd7a, gata5, gpc4, her1, hes3, hoxc9a, ism1, jam3b, jupa, kitlga, krt8, lamb1a, lum, meox1, mmp2,
msgn1, myh10, net1, nkx2.7, nog1, p4ha2, pax9, pcdh18b, pes1, pkd2, plod1a, ppp2r3a, rab11a, rock2a, rps19, sec31a, smad1, smo, smyd1b, sox21a, sp9, sulf1, thbs4b, tp63, vwa2,
wls, wnt5b, yap1, ybx1, znf503
